Organism: Drosophila melanogaster
Source: Gene Ontology annotations
Aspect: cellular component
Evidence codes: IBA biological aspect of ancestor; IDA direct assay; IEA electronic annotation; IGI genetic interaction; IPI physical interaction; ISS sequence or structural similarity; TAS traceable author statement

Genes annotated directly (16):
- iav (inactive): part of, IDA PMID:34848538; ISS; IEA
- Mid1 (Mid1): part of, IGI with na PMID:24639627
- na (narrow abdomen): part of, IPI PMID:24223770; IPI with unc79, unc80 PMID:24223770
- nan (nanchung): part of, IDA PMID:34848538; ISS; IEA
- nompC (no mechanoreceptor potential C): part of, ISS; IEA
- Or85b (Odorant receptor 85b): part of, IDA PMID:20147286
- Orco (Odorant receptor co-receptor): part of, IDA PMID:20147286; TAS PMID:26416146
- pyx (pyrexia): part of, IDA PMID:15731759; IEA
- trp (transient receptor potential): part of, IPI with trpl PMID:9215637; IBA; IEA
- TrpA1: part of, IDA PMID:23027824; IEA
- Trpgamma: part of, IPI with trpl PMID:10896160; IBA; IEA
- trpl (transient receptor potential-like): part of, IPI with Trpgamma PMID:10896160; IPI with trp PMID:9215637; IBA; IEA
- Trpm: part of, IDA PMID:20889130
- unc79 (uncoordinated 79): part of, IPI PMID:24223770; IPI with na, unc80 PMID:24223770
- unc80 (uncoordinated 80): part of, IPI PMID:24223770; IPI with na, unc79 PMID:24223770; ISS
- wtrw (water witch): part of, ISS; IEA

Genes annotated directly: part of, IEA (5):
- CngA
- CG42260 (uncharacterized protein)
- pain (painless)
- ATPsynCF6 (ATP synthase, coupling factor 6)
- ATPsynCF6L (ATP synthase, coupling factor 6-like)

Genes annotated directly: part of, ISS (27):
- CG42638 (uncharacterized protein)
- Or13a (Odorant receptor 13a)
- Or19b (Odorant receptor 19b)
- Or1a (Odorant receptor 1a)
- Or22c (Odorant receptor 22c)
- Or24a (Odorant receptor 24a)
- Or30a (Odorant receptor 30a)
- Or42a (Odorant receptor 42a)
- Or42b (Odorant receptor 42b)
- Or45a (Odorant receptor 45a)
- Or45b (Odorant receptor 45b)
- Or49a (Odorant receptor 49a)
- Or63a (Odorant receptor 63a)
- Or65b (Odorant receptor 65b)
- Or65c (Odorant receptor 65c)
- Or67b (Odorant receptor 67b)
- Or69a (Odorant receptor 69a)
- Or74a (Odorant receptor 74a)
- Or83a (Odorant receptor 83a)
- Or83c (Odorant receptor 83c)
- Or85c (Odorant receptor 85c)
- Or85d (Odorant receptor 85d)
- Or92a (Odorant receptor 92a)
- Or94a (Odorant receptor 94a)
- Or98b (Odorant receptor 98b)
- Pkd2 (Polycystic kidney disease 2)
- Trpml

Further genes annotated to more specific terms (57):
- para (paralytic)
- Orai (orai)
- MCU (Mitochondrial calcium uniporter)
- Ca-beta (Ca2+-channel-protein-beta-subunit)
- Ih
- Stim (Stromal interaction molecule)
- KCNQ
- ATPsynepsilonL (ATP synthase, epsilon subunit-like)
- EMRE (Essential MCU regulator)
- ATPsynF (ATP synthase, subunit F)
- stj (straightjacket)
- Cngl (Cyclic nucleotide-gated ion channel-like)
- CG4704 (uncharacterized protein)
- sun (stunted)
- Ca-alpha1T (Ca[2+]-channel protein alpha[[1]] subunit T)
- mt:ATPase8 (mitochondrial ATPase subunit 8)
- Hk (Hyperkinetic)
- ATPsynbetaL (ATP synthase, beta subunit-like)
- CG17300 (uncharacterized protein)
- Shal (Shaker cognate l)
- ATPsynE (ATP synthase, subunit E)
- ATPsyndelta (ATP synthase, delta subunit)
- CngB
- blw (bellwether)
- CG15459 (uncharacterized protein)
- ATPsyngamma (ATP synthase, gamma subunit)
- eag (ether a go-go)
- Elk
- ppk30 (pickpocket 30)
- ATPsynB (ATP synthase, subunit B)
- Sh (Shaker)
- ATPsynD (ATP synthase, subunit D)
- MICU1 (Mitochondrial calcium uptake 1)
- Ca-Ma2d
- knon (knotted onions)
- Neb-cGP (Neb-cGP)
- CG15458 (uncharacterized protein)
- Ork1
- CG1824 (uncharacterized protein)
- Shaw (Shaker cognate w)
- Ca-alpha1D (Ca[2+]-channel protein alpha[[1]] subunit D)
- ATPsynG (ATP synthase, subunit G)
- Shawl (Shaw-like)
- ppk19 (pickpocket 19)
- sei (seizure)
- ATPsynC (ATP synthase, subunit C)
- CG16868 (uncharacterized protein)
- mt:ATPase6 (mitochondrial ATPase subunit 6)
- ATPsynO (ATP synthase, oligomycin sensitivity conferring protein)
- MICU3 (Mitochondrial calcium uptake 3)
- Dpp10 (Dipeptidyl peptidase 10)
- NaCP60E
- stol (stolid)
- ATPsynGL (ATP synthase, subunit G-like)
- cac (cacophony)
- ATPsynbeta (ATP synthase, beta subunit)
- Shab (Shaker cognate b)

GO term: cation channel complex
An ion channel complex through which cations pass.
Identifier: GO:0034703
Parent terms: is a monoatomic ion channel complex
Child terms with annotated genes: intracellular cyclic nucleotide activated cation channel complex (4); calcium channel complex (19); potassium channel complex (14); sodium channel complex (6); proton-transporting ATP synthase complex (24)
